Organism: Pseudomonas aeruginosa PAO1
Source: Gene Ontology annotations
Aspect: biological process
Evidence codes: IBA biological aspect of ancestor

Genes annotated directly (2):
- nadA (quinolinate synthetase): involved in, IBA
- nadB (L-aspartate oxidase): involved in, IBA

GO term: 'de novo' NAD+ biosynthetic process from L-aspartate
The chemical reactions and pathways resulting in the formation of nicotinamide adenine dinucleotide (NAD+), beginning with the catabolism of L-aspartate into the precursor quinolinate. NAD+ is a coenzyme that interconverts with its reduced form, NADH, in many redox and catabolic reactions.
Identifier: GO:0034628
Synonyms: 'de novo' NAD biosynthetic process from L-aspartate; nicotinamide nucleotide anabolism from aspartate; nicotinamide nucleotide biosynthetic process from aspartate; nicotinamide nucleotide formation from aspartate; nicotinamide nucleotide synthesis from aspartate
Parent terms: is a aspartate metabolic process; is a NAD+ biosynthetic process; is a proteinogenic amino acid metabolic process
